Gene list: Quercetin
Species: Homo sapiens
Database: Enrichr library IDG Drug Targets 2022
Set type: protein targets of a drug or compound
Resource: https://drugcentral.org/

Genes (119):
- CYP1A1 (cytochrome P450 family 1 subfamily A member 1)
- MMP2 (matrix metallopeptidase 2)
- BACE1 (beta-secretase 1)
- ADORA1 (adenosine A1 receptor)
- CTRC (chymotrypsin C)
- LCK (LCK proto-oncogene, Src family tyrosine kinase)
- NEK2 (NIMA related kinase 2)
- CA2 (carbonic anhydrase 2)
- NOS2 (nitric oxide synthase 2)
- CDK5 (cyclin dependent kinase 5)
- ELANE (elastase, neutrophil expressed)
- AKR1B1 (aldo-keto reductase family 1 member B)
- MMP9 (matrix metallopeptidase 9)
- SLC2A2 (solute carrier family 2 member 2)
- LAP3 (leucine aminopeptidase 3)
- KDM1A (lysine demethylase 1A)
- ABCB1 (ATP binding cassette subfamily B member 1)
- ALOX5 (arachidonate 5-lipoxygenase)
- CYP2C8 (cytochrome P450 family 2 subfamily C member 8)
- MMP13 (matrix metallopeptidase 13)
- CA9 (carbonic anhydrase 9)
- ELAVL1 (ELAV like RNA binding protein 1)
- SORD (sorbitol dehydrogenase)
- PDE2A (phosphodiesterase 2A)
- EGFR (epidermal growth factor receptor)
- IPMK (inositol polyphosphate multikinase)
- MPO (myeloperoxidase)
- IP6K2 (inositol hexakisphosphate kinase 2)
- PLA2G1B (phospholipase A2 group IB)
- PIK3CG (phosphatidylinositol-4,5-bisphosphate 3-kinase catalytic subunit gamma)
- LPO (lactoperoxidase)
- CA6 (carbonic anhydrase 6)
- ABCC1 (ATP binding cassette subfamily C member 1 (ABCC1 blood group))
- BRAF (B-Raf proto-oncogene, serine/threonine kinase)
- DAPK1 (death associated protein kinase 1)
- ACHE (acetylcholinesterase (Yt blood group))
- TRPC5 (transient receptor potential cation channel subfamily C member 5)
- CCNB3 (cyclin B3)
- AURKB (aurora kinase B)
- PIM1 (Pim-1 proto-oncogene, serine/threonine kinase)
- CA4 (carbonic anhydrase 4)
- HSD17B2 (hydroxysteroid 17-beta dehydrogenase 2)
- GSK3B (glycogen synthase kinase 3 beta)
- CDK6 (cyclin dependent kinase 6)
- CA13 (carbonic anhydrase 13)
- CALM3 (calmodulin 3)
- ALOX15 (arachidonate 15-lipoxygenase)
- DRD4 (dopamine receptor D4)
- APP (amyloid beta precursor protein)
- CA1 (carbonic anhydrase 1)
- AKT1 (AKT serine/threonine kinase 1)
- PLK1 (polo like kinase 1)
- ADORA2A (adenosine A2a receptor)
- FLT3 (fms related receptor tyrosine kinase 3)
- HIF1AN (hypoxia inducible factor 1 subunit alpha inhibitor)
- AXL (AXL receptor tyrosine kinase)
- CA3 (carbonic anhydrase 3)
- NT5E (5'-nucleotidase ecto)
- AKR1A1 (aldo-keto reductase family 1 member A1)
- CCND1 (cyclin D1)
- AMY1A (amylase alpha 1A)
- PSMB5 (proteasome 20S subunit beta 5)
- CA5B (carbonic anhydrase 5B)
- CAMK2B (calcium/calmodulin dependent protein kinase II beta)
- NOX4 (NADPH oxidase 4)
- CDK1 (cyclin dependent kinase 1)
- MAOA (monoamine oxidase A)
- ALK (ALK receptor tyrosine kinase)
- CTRB1 (chymotrypsinogen B1)
- CDK2 (cyclin dependent kinase 2)
- KDR (kinase insert domain receptor)
- MMP3 (matrix metallopeptidase 3)
- CSNK2A1 (casein kinase 2 alpha 1)
- PYGL (glycogen phosphorylase L)
- GLO1 (glyoxalase I)
- F2 (coagulation factor II, thrombin)
- NEK6 (NIMA related kinase 6)
- CCR4 (C-C motif chemokine receptor 4)
- CCNB2 (cyclin B2)
- SRC (SRC proto-oncogene, non-receptor tyrosine kinase)
- PTPN1 (protein tyrosine phosphatase non-receptor type 1)
- SYK (spleen associated tyrosine kinase)
- GPR35 (G protein-coupled receptor 35)
- PLAU (plasminogen activator, urokinase)
- MAOB (monoamine oxidase B)
- CA12 (carbonic anhydrase 12)
- ABCG2 (ATP binding cassette subfamily G member 2 (JR blood group))
- CD38 (CD38 molecule)
- AVPR2 (arginine vasopressin receptor 2)
- CA7 (carbonic anhydrase 7)
- MET (MET proto-oncogene, receptor tyrosine kinase)
- CCNB1 (cyclin B1)
- CXCR1 (C-X-C motif chemokine receptor 1)
- PKN1 (protein kinase N1)
- CALM2 (calmodulin 2)
- NUAK1 (NUAK family kinase 1)
- PIK3R1 (phosphoinositide-3-kinase regulatory subunit 1)
- MMP12 (matrix metallopeptidase 12)
- ALOX12 (arachidonate 12-lipoxygenase, 12S type)
- ELAVL3 (ELAV like RNA binding protein 3)
- XDH (xanthine dehydrogenase)
- CYP19A1 (cytochrome P450 family 19 subfamily A member 1)
- CA14 (carbonic anhydrase 14)
- RET (ret proto-oncogene)
- PREP (prolyl endopeptidase)
- PTGS2 (prostaglandin-endoperoxide synthase 2)
- GSK3A (glycogen synthase kinase 3 alpha)
- IGF1R (insulin like growth factor 1 receptor)
- CA5A (carbonic anhydrase 5A)
- BCHE (butyrylcholinesterase)
- CDK4 (cyclin dependent kinase 4)
- EPHX2 (epoxide hydrolase 2)
- DPP4 (dipeptidyl peptidase 4)
- CYP1B1 (cytochrome P450 family 1 subfamily B member 1)
- SLC2A4 (solute carrier family 2 member 4)
- PTK2 (protein tyrosine kinase 2)
- ADORA3 (adenosine A3 receptor)
- CALM1 (calmodulin 1)
- CDK5R1 (cyclin dependent kinase 5 regulatory subunit 1)
